Organism: Drosophila melanogaster
Source: FlyEnrichr library GO Biological Process GeneRIF
Set type: genes linked to the term through PubMed papers that mention both

Genes (11):
nej, w, gro, M1BP, brm, pnt, 192347, abd-A, Ubx, y, aop

Gene list: regulation of transcription by RNA polymerase II (GO:0006357)
